Organism: Mus musculus
Source: miEAA, GO Annotations indirect mature

microRNAs (1):
mmu-miR-741-3p

microRNA set: NAD+ nucleosidase activity (GO:0003953)
